Disease: Ghosal hematodiaphyseal syndrome
Species: Caenorhabditis elegans
Database: Alliance of Genome Resources disease annotations
Description: A syndrome characterized by increased bone density with predominant diaphyseal involvement and aregenerative corticosteroid-sensitive anemia that has material basis in homozygous or compound heterozygous mutation in TBXAS1 on chromosome 7q34.
Identifier: DOID:0112251
Synonyms: diaphyseal dysplasia-anemia syndrome; GHDD; Ghosal Hematodiaphyseal Dysplasia; Ghosal Syndrome; TBXAS1-RELATED CONDITION
Parent terms: is a autosomal recessive disease; is a syndrome; is a osteochondrodysplasia; is a Refractory Anemia
Evidence codes: IEA electronic annotation

Associated genes (17):
- cyp-13A1 (Putative cytochrome P450 CYP13A1): implicated via orthology, IEA based on TBXAS1 (Hsa)
- cyp-13A10 (Putative cytochrome P450 CYP13A10): implicated via orthology, IEA based on TBXAS1 (Hsa)
- cyp-13A11 (Cytochrome P450): implicated via orthology, IEA based on TBXAS1 (Hsa)
- cyp-13A12 (Cytochrome P450): implicated via orthology, IEA based on TBXAS1 (Hsa)
- cyp-13A2 (Putative cytochrome P450 CYP13A2): implicated via orthology, IEA based on TBXAS1 (Hsa)
- cyp-13A3 (Putative cytochrome P450 CYP13A3): implicated via orthology, IEA based on TBXAS1 (Hsa)
- cyp-13A4 (Putative cytochrome P450 CYP13A4): implicated via orthology, IEA based on TBXAS1 (Hsa)
- cyp-13A5 (Putative cytochrome P450 CYP13A5): implicated via orthology, IEA based on TBXAS1 (Hsa)
- cyp-13A6 (Putative cytochrome P450 CYP13A6): implicated via orthology, IEA based on TBXAS1 (Hsa)
- cyp-13A7 (Putative cytochrome P450 CYP13A7): implicated via orthology, IEA based on TBXAS1 (Hsa)
- cyp-13A8 (Putative cytochrome P450 CYP13A8): implicated via orthology, IEA based on TBXAS1 (Hsa)
- cyp-13B1 (Putative cytochrome P450 cyp-13B1): implicated via orthology, IEA based on TBXAS1 (Hsa)
- cyp-13B2 (Cytochrome P450): implicated via orthology, IEA based on TBXAS1 (Hsa)
- cyp-25A1 (Cytochrome P450): implicated via orthology, IEA based on TBXAS1 (Hsa)
- cyp-25A2 (Cytochrome P450): implicated via orthology, IEA based on TBXAS1 (Hsa)
- cyp-25A3 (Cytochrome P450): implicated via orthology, IEA based on TBXAS1 (Hsa)
- cyp-25A4 (Cytochrome P450): implicated via orthology, IEA based on TBXAS1 (Hsa)
